Gene set: Hematopoietic MOLT-4 BTO:0000873 MOLT4 NCI60
Species: Homo sapiens
Database: Enrichr library ProteomicsDB 2020
Set type: proteins with high abundance in a cell line or tissue by mass spectrometry
Resource: https://www.proteomicsdb.org/

Genes (373):
ACAT2 ACBD7 ACTR6 ADA ADAT1 AEBP2 AGGF1 AHDC1 AIP ANAPC16 ANKRD50 ANP32A ANP32E ARHGAP39 ARHGDIB ARID2 ARID4A ARK2N ASF1A ASF1B ASRGL1 ATF2 ATG13 ATN1 ATXN7L3B
BAD BCL9 BIRC5 BMI1 BRAF BRD7 BRIP1 BRMS1 BUB3 C9orf40 CARHSP1 CASP2 CASZ1 CBX1 CBX3 CCND3 CCT2 CCT5 CDC20 CDC25B CDC45 CDCA7L CDK6 CENPH CENPK
CENPM CEP41 CEP43 CEP78 CHAF1A CHTF8 CINP CLSPN CMPK2 CNBP CNOT4 CPSF4 CSNK2B CWC25 CXCR4 DCAF16 DCAF5 DCAF7 DCP1A DDAH2 DDX39A DHFR DHX35 DNAJA1 DSCC1
DUT DYNC2I2 E2F3 EIF1AY EIF4EBP2 ELF2 ELOF1 ELP6 EPC1 ERH ESCO2 ESD ETS1 EVI5 EXOSC3 EXOSC4 EZH2 FABP5 FBL FBXL12 FBXO11 FCER1G FIGNL1 FKBP1A FOXJ2
FRG1 FUS G3BP2 GAMT GEMIN7 GINS2 GINS3 GMNN GPKOW GPN3 GRAP2 GSTM4 GTF2IRD1 GTSE1 HDAC1 HDAC4 HINT1 HMBOX1 HMGB2 HMGN5 HNRNPA1 HNRNPA3 HNRNPC HNRNPD HNRNPH3
HNRNPL HOMER1 HUS1 ILF2 ING3 ING4 INTS15 ITCH ITFG2 ITGB8 IVNS1ABP JADE3 KANSL2 KANSL3 KAT6A KCTD5 KDM1B KHDRBS1 KIF15 L3MBTL3 LARP6 LATS1 LCP1 LDB1 LEF1
LIN54 LMNB1 LMTK2 LRRC58 LUC7L2 LYST LZTFL1 MAGOH MANSC1 MAT2A MATR3 MCM3 MCM4 MCM6 MCM7 MED11 MED19 MED22 MED25 MED29 MED7 MED9 MKLN1 MLLT11 MMACHC
MMS22L MND1 MPLKIP MRGBP MSI2 MZT2B N4BP2 NABP2 NANP NAP1L4 NCAPH2 NCOA2 NDEL1 NEK1 NFATC2IP NFATC3 NFRKB NME1 NOP10 NOTCH1 NRF1 NSD2 NSMAF NUDC NUP43
NUP50 NUTF2 NXT1 OSBPL11 OSTF1 OTUD5 PA2G4 PABPC1 PAK2 PAXIP1 PBK PCBP1 PCBP2 PCGF5 PCGF6 PCNA PDCD2 PFDN6 PHF10 PJA2 PLCG1 PLXNA2 POGK POLE3 POLI
POLR1H POLR2I POLR3E POMP POU2F1 PPA1 PPIH PRPF19 PSMC3IP PSME1 PSME3 PTBP1 PTMA PTP4A2 R3HCC1L RAD21 RAD51 RAD51C RAD54L2 RANBP9 RAP1GDS1 RAVER1 RBBP4 RBBP7 RBL1
RBM15B RBM3 RBM39 RBM4B RBM8A REST RFX7 RFXANK RFXAP RGL2 RNASEH2A RNASEH2C RNF138 RPA3 RPL15 RPL32 RPL4 RPL9P8 RPP25L RPS29 RSBN1L RUFY3 RUNX1 RUVBL1 RUVBL2
SAP130 SATB1 SCAF8 SCAND1 SCML2 SENP6 SET SETD5 SETMAR SF3B5 SH2D1A SHQ1 SIK2 SIRT6 SKP2 SMAD1 SMARCC1 SMYD3 SMYD5 SNAP47 SNRNP27 SNRPD2 SNRPF SNX14 SPTBN1
SREBF2 SRPK1 SRPK2 SRSF3 SRSF8 SS18L2 SSH2 STAG2 STARD13 STAT5B STMN1 STMN2 SUB1 TAF10 TAF15 TAF4 TAF5L TAF6 TAF9B TBC1D22B TBP TBX3 TCF12 TCF3 TCP1
TFAP4 TFDP1 THEMIS TNRC18 TNRC6C TPCN1 TRERF1 TRIM27 TRIM41 TRMT13 TSEN15 TSEN54 TSR3 TTC21B TTI2 TUBB TUBGCP5 U2AF2 UBE2B UBE2T UHRF1 UNG UPF1 USP1 USP40
VAV3 WASH6P WDR1 WDR74 XPA XRCC5 YBX1 YEATS4 YWHAB YWHAQ ZAP70 ZBTB2 ZBTB35 ZEB1 ZFAND3 ZFP36L2 ZHX1 ZHX3 ZNF24 ZNF3 ZNF346 ZNF428 ZNHIT3
